Organism: Homo sapiens
Source: Enrichr library PheWeb 2019
Set type: genes mapped to variants associated with a trait
Resource: http://pheweb.sph.umich.edu/

Genes (18):
- ADAMTS16 (ADAM metallopeptidase with thrombospondin type 1 motif 16)
- BRMS1L (BRMS1 like transcriptional repressor)
- FAM162B (family with sequence similarity 162 member B)
- GHSR (growth hormone secretagogue receptor)
- GPRC6A (G protein-coupled receptor class C group 6 member A)
- GSTA4 (glutathione S-transferase alpha 4)
- HTATIP2 (HIV-1 Tat interactive protein 2)
- KLF12 (KLF transcription factor 12)
- MAGI1 (membrane associated guanylate kinase, WW and PDZ domain containing 1)
- MROH9 (maestro heat like repeat family member 9)
- PDPN (podoplanin)
- PLD5 (phospholipase D family member 5)
- PRTG (protogenin)
- RP11-706O15.1
- SLC22A16 (solute carrier family 22 member 16)
- SLC37A3 (solute carrier family 37 member 3)
- SLITRK2 (SLIT and NTRK like family member 2)
- ZNF385D (zinc finger protein 385D)

Gene set: Muscular dystrophies and other myopathies
